Organism: Homo sapiens
Source: Enrichr library Azimuth 2023
Set type: marker genes of a cell type
Resource: https://azimuth.hubmapconsortium.org/

Genes (9):
RUFY1, TMEM40, PPBP, DAB2, AKAP19, SPARC, F13A1, PF4, GP9

Set: Bone Marrow-L2-Platelet
